Gene set: mitotic cytokinesis (GO:0000281)
Species: Caenorhabditis elegans
Database: WormEnrichr library GO Biological Process GeneRIF Predicted zscore
Set type: genes predicted for the term from their co-expression with genes already linked to it

Genes (200):
citk-2 zyg-12 ulp-1 tcab-1 efl-1 rif-1.1 C50B6.3 pqn-59 puf-5 hsr-9 fsn-1 sumv-1 sep-1 orc-4 usip-1 smc-6 mre-11 pole-1 gsox-1 pgap-1 zyg-9 T07C4.3 T05F1.2 tdpt-1 F54E12.2
C50E3.5 ifet-1 ima-2 nos-1 C50F2.2 spd-2 mex-5 rme-2 rpb-3 Y119C1A.1 lotr-1 cpb-3 meg-1 tbc-2 mcm-4 inx-22 mut-7 cgh-1 unc-59 snpc-4 gpd-1 cdk-1 isw-1 rad-51 deps-1
sqv-5 hpo-40 era-1 cbd-1 pash-1 npp-14 hrde-1 hcp-6 spn-4 sun-1 ctf-4 klp-19 dscc-1 K12D12.5 daf-18 W06B4.1 ari-1.4 wee-1.3 trcs-2 Y48G1C.8 K09E3.7 xnd-1 asfl-1 cey-2 F46B6.5
zif-1 glh-3 ztf-20 chk-1 hcp-2 sin-3 samp-1 Y53F4B.9 snpc-1.2 memi-2 Y57A10A.31 hcp-1 F56C9.6 F23D12.2 plk-1 npp-10 mcm-7 mex-1 klc-1 dna-2 mex-6 Y43E12A.3 pig-1 smc-4 npp-5
lin-54 egg-3 gla-3 T24D1.2 unc-71 F26G1.1 H04D03.2 orc-1 mig-5 mcm-3 hat-1 gon-4 rnp-8 ced-9 pold-1 memi-1 czw-1 nemp-1 drp-1 F33E11.3 top-2 puf-11 mes-4 ntl-2.2 rga-3
cpg-1 mip-1 meg-3 him-1 brf-1 Y14H12B.2 W03C9.2 hcp-4 drsh-1 T19H12.2 gyg-2 cye-1 ufd-3 rsa-2 athp-1 mip-2 egg-2 D1044.6 him-17 rnr-1 exo-3 icp-1 F40F8.11 R119.1 glp-1
marc-3 act-2 zen-4 imb-2 mel-28 cdc-25.1 ani-1 Y24F12A.1 mcm-10 npp-8 wago-1 C49F5.6 dut-1 zwl-1 C08F8.3 nefr-1 rcor-1 lex-1 tpxl-1 ergo-1 rmh-1 mcm-2 sup-17 dnsn-1 puf-6
cdt-2 ect-2 tim-1 npp-3 cyk-4 memi-3 C27D9.1 ulp-2 scc-1 meg-4 ima-1 nasp-2 B0205.9 F41G3.6 gld-3 pup-2 pid-3 ced-3 wdr-5.3 msh-6 oops-1 npp-15 hira-1 F52B5.2 mbtr-1
